Organism: Homo sapiens
Source: miEAA, miRTarBase mature

microRNAs (48):
hsa-let-7e-5p, hsa-miR-10a-5p, hsa-miR-10b-5p, hsa-miR-122-3p, hsa-miR-125a-3p, hsa-miR-1304-3p, hsa-miR-132-3p, hsa-miR-1827, hsa-miR-1910-3p, hsa-miR-194-3p, hsa-miR-197-3p, hsa-miR-212-3p, hsa-miR-2276-3p, hsa-miR-2467-3p, hsa-miR-27a-3p, hsa-miR-302f, hsa-miR-324-5p, hsa-miR-330-5p, hsa-miR-338-3p, hsa-miR-3612, hsa-miR-377-5p, hsa-miR-4257, hsa-miR-4509, hsa-miR-4530, hsa-miR-455-3p,
hsa-miR-4649-3p, hsa-miR-4695-5p, hsa-miR-4709-3p, hsa-miR-5693, hsa-miR-572, hsa-miR-6086, hsa-miR-6499-3p, hsa-miR-650, hsa-miR-6511a-5p, hsa-miR-6512-3p, hsa-miR-6516-5p, hsa-miR-665, hsa-miR-6720-5p, hsa-miR-6722-5p, hsa-miR-6781-5p, hsa-miR-6808-5p, hsa-miR-6840-3p, hsa-miR-6877-5p, hsa-miR-6890-3p, hsa-miR-6893-5p, hsa-miR-873-5p, hsa-miR-93-5p, hsa-miR-940

microRNA set: PFAS
